Organism: Homo sapiens
Source: Enrichr library Orphanet Augmented 2021
Set type: genes associated with a disease
Resource: http://www.orphadata.org/

Genes (101):
MON2, EPS15, SPG11, WAPL, WASHC4, SCAF11, KIDINS220, ZMYM2, ATP11B, DENND4C, UBA6, XRN1, TASOR, TPP2, PRR14L, PTAR1, VPS13C, POLI, RIC1, DOP1A, RELCH, USP24, ARFGEF1, EDEM3, RAB3GAP2,
UBR2, ZNF518A, MYSM1, TNKS2, AQR, TRAPPC11, DMXL1, TRAPPC8, PDS5A, C2CD5, BTAF1, SCAF8, VPS13B, SNX13, SP3, PPIP5K2, ATG2B, TTC21B, ZNF776, MED23, TAF1, SACM1L, UBE4A, PEX1, FBXO38,
CCNT2, FRYL, VPS50, WDR11, LTN1, BIRC6, DDX6, OSBPL8, HERC1, SETX, PJA2, MYCBP2, MORC3, ZNF407, EXOC1, RHOT1, CHD9, WDR7, CEP120, ACAP2, UFL1, ATAD2B, PIKFYVE, UBR1, UBR3,
CEP350, TRIP12, HEATR5B, MKLN1, SPAST, BLTP3B, SMARCAD1, SKIC3, CEP192, RANBP2, USP34, HELZ, TENT2, CENPC, USP25, BLTP1, AASDH, SEC24B, MARCHF7, PHF3, YTHDC2, PCM1, UBR5, ZDHHC17, SHPRH,
SENP6

Set: Intellectual disability-hyperkinetic movement-truncal ataxia syndrome ORPHA:369847
